Organism: Homo sapiens
Source: Harmonizome dataset GO Biological Process Annotations 2015
Set type: biological process

Genes (615):
AACS, ABCC8, ABL1, ABL2, ACHE, ACSL3, ACVR1C, ADAM8, ADAM9, ADIPOQ, ADRA2A, ADRA2C, ADRB1, AGTR2, AIM2, AKAP5, AKAP6, AKT1, AKT2, ALOX15B, ANG, ANGPT1, ANK3, ANKRD1, ANP32B,
ANXA1, ANXA4, APC2, APOA1, APOA2, APOD, APPL1, AR, ARF6, ARFIP1, ARHGEF16, ARRB1, ATG5, ATP5IF1, AXIN1, AXIN2, B3GAT3, BAD, BAMBI, BANK1, BARD1, BCAS3, BCL2, BCL2L1, BCL2L11,
BCL3, BID, BLK, BMAL1, BMF, BMP4, BMP6, BMP7, BMP8A, BMPR1A, BRSK2, BTN2A2, C1QTNF12, C1QTNF3, C2CD2L, C2CD5, C5, C5AR2, CABP1, CACNA1A, CACNA1C, CACNA1D, CACNA1E, CACNA2D2, CADM1,
CAMK1, CAMK4, CAPN10, CARD8, CARMIL2, CARTPT, CASP1, CASP5, CASP8, CCDC22, CCL19, CCL3, CCL5, CCR7, CD14, CD2, CD27, CD274, CD276, CD34, CD36, CD38, CD40, CD40LG, CD58,
CDC42, CDC50A, CDC50B, CDH1, CDK1, CDK16, CDK5, CDK5R1, CDKN1A, CEMIP, CEP131, CEP290, CHERP, CHIA, CHP1, CHP2, CHRM1, CHRM3, CIB1, CIDEA, CLEC4E, CLEC5A, CLEC6A, CLEC9A, CLIP3,
CLOCK, CLTRN, CNR1, CNST, CPT1A, CRH, CRP, CRTAM, CSF1R, CSF3, CSK, CYLD, DAB2, DAB2IP, DACT1, DACT3, DLG1, DMAP1, DMTN, DNAJA1, DNAJC1, DNAJC27, DNM1L, DOC2B, DPH3,
DPP10, DRD2, DRD3, DRD4, DYNLL1, DYNLL2, DYRK2, E2F1, ECT2, EDA, EDAR, EFNA5, EGF, EGFR, EMD, ENSA, EPB41L5, EPHA2, EPHA5, ERBB4, ERP29, F2R, F2RL1, FAF1, FAM3D,
FAM89B, FBXW11, FCN1, FFAR1, FFAR2, FFAR4, FGA, FGB, FGG, FGR, FIS1, FKBP1B, FLNA, FNDC1, FOXA2, FOXP1, FOXP3, FZD1, FZD7, G3BP2, G6PC2, GAPVD1, GAS6, GATA3, GCC2,
GCG, GCK, GDI1, GHRL, GHSR, GIP, GIPR, GJA1, GJA5, GLI3, GLMN, GLP1R, GLUD1, GLUL, GNAQ, GOLPH3, GOLPH3L, GOPC, GPAM, GPER1, GPLD1, GPR68, GREM1, GSK3B, GZMB,
HADH, HAX1, HCAR2, HDAC3, HDAC6, HIF1A, HLA-E, HMGCR, HNF4A, HSP90AB1, HTR2B, HYAL2, ICE1, IFI27, IFNA2, IFNAR1, IFNG, IGF1, IL10, IL12B, IL13, IL18, IL18R1, IL1A, IL1B,
IL2, IL23A, IL26, IL33, IL33R, IL36RN, IL4R, IL5, IL6, INHBB, INPP5K, INS, IPO5, IQGAP1, IRF3, IRS1, IRS2, ISL1, ITGA3, ITGB1, ITGB1BP1, ITPR1, ITPR2, ITPR3, JAK2,
JUP, KANK1, KCNA5, KCNB1, KCNC2, KCNE1, KCNG2, KCNJ11, KCNN4, KCNS3, KIAA0586, KIF20B, KIF5B, KPNA1, KRT20, LACRT, LATS1, LCP1, LDLRAP1, LEP, LGR4, LILRB1, LITAF, LRP1, LRP5,
LRRC15, LRRC32, LRRK2, LYN, LYPLA1, LYPLAL1, MAPK14, MAPK7, MAPK8, MARCKS, MAVS, MBTPS1, MCU, MDFI, MDFIC, MDM2, MED1, MFF, MIDN, MIEF1, MIEF2, MIF, MTCL1, MTNR1B, MTOR,
MXI1, MYO18A, MYO1C, MYRIP, NDEL1, NDFIP1, NDFIP2, NDUFAF2, NEUROD1, NF1, NFKBIA, NFKBIE, NFKBIL1, NKD2, NKX6-1, NLGN2, NLRP1, NLRP10, NLRP12, NLRP2, NLRP3, NMT1, NOD2, NODAL, NOS2,
NPFF, NR0B2, NR1D1, NR1H2, NR1H3, NRXN1, NSD2, OAZ1, OAZ2, OGA, OGG1, OPRM1, OR51E2, OXCT1, P2RX7, P3H1, PAEP, PANX1, PARK7, PARL, PARP1, PARP10, PBLD, PCK2, PCM1,
PCNT, PCSK1, PDCD5, PDE2A, PDE3B, PDE8B, PDPK1, PDX1, PDZK1, PER2, PFKFB2, PFKL, PFKM, PHPT1, PID1, PIK3C3, PIK3R1, PIK3R2, PIM3, PINK1, PKD1, PKD2, PKDCC, PKIA, PKIG,
PLA2G1B, PLA2G6, PLK3, PMAIP1, PPARD, PPFIA1, PPIA, PPID, PPM1A, PPM1B, PPP2R5A, PPP3CA, PPP3CB, PPP3CC, PPP3R1, PRDX1, PRKACA, PRKACB, PRKACG, PRKAR1A, PRKAR1B, PRKAR2A, PRKAR2B, PRKCA, PRKCE,
PRKCI, PRKCZ, PRKN, PSMD10, PSMD9, PTGER4, PTGS2, PTPN1, PTPN11, PTPN14, PYCARD, PYDC1, RAB11A, RAB11FIP1, RAB11FIP3, RAB11FIP5, RAB23, RAB29, RAB8A, RABGEF1, RACK1, RAMP3, RANGAP1, RANGRF, RAP1A,
RAPGEF3, RAPGEF4, RBCK1, RBM22, RBP4, RBPMS, RER1, REST, RFX3, RFX6, RGCC, RHBDD3, RHBDF1, RHBDF2, RHOA, RHOG, RHOQ, RIGI, RPH3AL, RSAD2, SAA1, SCAMP5, SCFD1, SEC11A, SEC11C,
SEC16B, SEC24A, SEMA5A, SERGEF, SERP1, SFN, SFRP1, SFRP2, SFRP5, SH3TC2, SHH, SIDT2, SIRT1, SIRT4, SLC16A1, SLC25A4, SLC25A5, SLC25A6, SLC2A1, SLC2A2, SLC30A8, SLC51B, SLC8B1, SLC9A1, SMAD3,
SMAD4, SMO, SNAI2, SNAP25, SNX12, SNX3, SORBS1, SORL1, SOX4, SP100, SPCS1, SPCS2, SPCS3, SPHK1, SPIDR, SRC, SREBF1, SRGN, SRI, SSC5D, SSTR3, SSTR5, STING1, STX1A, STX4,
STXBP1, STXBP4, STXBP5L, SUFU, SYBU, SYK, SYT5, SYT7, SYT9, SYTL4, TACC3, TARDBP, TBC1D10C, TCAF1, TCAF2, TCF7L2, TEK, TENM1, TFAP2B, TFDP1, TGFB1, TGFB2, TGFB3, TGFBR1, THRA,
TLR1, TLR10, TLR2, TLR3, TLR4, TLR5, TLR6, TLR7, TLR8, TLR9, TMBIM1, TMEM59, TNF, TNFRSF14, TNFRSF1A, TNFRSF21, TNFRSF4, TNFRSF9, TNFSF14, TNFSF15, TNFSF4, TONSL, TP53, TPR, TRAF2,
TRAF6, TRH, TRIM16, TRIM27, TRIM28, TRIP6, TWIST1, TXN, UACA, UBR5, UCN3, UCP2, UHMK1, UQCC2, USP17L2, UTS2, VAMP2, VAMP3, VAMP4, VAMP7, VEGFC, VPS28, VTCN1, WNK3, WNT3A,
WNT5A, WWP2, WWTR1, XBP1, XPO1, XPO4, YWHAB, YWHAE, YWHAG, YWHAH, YWHAQ, YWHAZ, ZIC1, ZNF384, ZPR1

Gene list: regulation of establishment of protein localization
Any process that modulates the frequency, rate or extent of the directed movement of a protein to a specific location. (Gene Ontology, GO_0070201)
Link: http://amigo.geneontology.org/amigo/term/GO:0070201
